Disease: congenital megabladder
Species: Homo sapiens
Database: Rat Genome Database disease ontology annotations
Description: A bladder disease characterized by a massively dilated urinary bladder with disruption of the smooth muscle in the wall of the bladder that has material basis in heterozygous mutation in the MYOCD gene on chromosome 17p12.
Identifier: DOID:0112014
Synonyms: MGBL
Parent terms: is a autosomal dominant disease; is a physical disorder; is a bladder disease
Evidence codes: IAGP association of genotype and phenotype; ISS sequence or structural similarity

Genes annotated directly (1):
- MYOCD (myocardin): IAGP from ClinVar; IAGP from OMIM; IAGP from ClinVar PMID:25741868; 2 more
